Organism: Homo sapiens
Source: Gene Ontology annotations
Aspect: biological process
Evidence codes: IDA direct assay

Genes annotated directly (1):
- CRY2 (cryptochrome circadian regulator 2): acts upstream of or within, IDA PMID:9753616

Further genes annotated to more specific terms (3):
SFRP4, CEBPB, SLC34A1

GO term: regulation of sodium-dependent phosphate transport
Any process that modulates the frequency, rate or extent of sodium-dependent phosphate transport.
Identifier: GO:2000118
Parent terms: is a regulation of phosphate transport
Regulates: regulates sodium-dependent phosphate transport
Child terms with annotated genes: negative regulation of sodium-dependent phosphate transport (1); positive regulation of sodium-dependent phosphate transport (2)
